Organism: Homo sapiens
Source: DisGeNET, curated associations
Class: Disease or Syndrome

Associated genes (28):
- PARP1 (poly(ADP-ribose) polymerase 1): score 0.30; CTD; 1 papers
- ALDH1A1 (aldehyde dehydrogenase 1 family member A1): score 0.30; CTD; 1 papers
- ATP1A3 (ATPase Na+/K+ transporting subunit alpha 3): score 0.30; CTD; 1 papers
- DCTN1 (dynactin subunit 1): score 0.30; CTD; 1 papers
- DDC (dopa decarboxylase): score 0.30; CTD; 1 papers
- DRD2 (dopamine receptor D2): score 0.30; CTD; 3 papers
- GBA1 (glucosylceramidase beta 1): score 0.30; CTD; 1 papers
- GDNF (glial cell derived neurotrophic factor): score 0.30; CTD; 2 papers
- GSR (glutathione-disulfide reductase): score 0.30; CTD; 1 papers
- MAPT (microtubule associated protein tau): score 0.30; CTD; 2 papers
- NGF (nerve growth factor): score 0.30; CTD; 1 papers
- PRKN (parkin RBR E3 ubiquitin protein ligase): score 0.30; CTD; 8 papers
- PDYN (prodynorphin): score 0.30; CTD; 1 papers
- PNOC (prepronociceptin): score 0.30; CTD; 1 papers
- POLG (DNA polymerase gamma, catalytic subunit): score 0.30; CTD; 1 papers
- PRKCD (protein kinase C delta): score 0.30; CTD; 1 papers
- PRL (prolactin): score 0.30; CTD; 1 papers
- SLC18A2 (solute carrier family 18 member A2): score 0.30; CTD; 1 papers
- SNCA (synuclein alpha): score 0.30; CTD; 9 papers
- TH (tyrosine hydroxylase): score 0.30; CTD; 2 papers
- PRKRA (protein activator of interferon induced protein kinase EIF2AK2): score 0.30; CTD; 1 papers
- ALDH1A2 (aldehyde dehydrogenase 1 family member A2): score 0.30; CTD; 1 papers
- PARK7 (Parkinsonism associated deglycase): score 0.30; CTD; 2 papers
- ATP13A2 (ATPase cation transporting 13A2): score 0.30; CTD; 1 papers
- HTRA2 (HtrA serine peptidase 2): score 0.30; CTD; 1 papers
- SLC30A10 (solute carrier family 30 member 10): score 0.30; CTD; 1 papers
- PINK1 (PTEN induced kinase 1): score 0.30; CTD; 6 papers
- LRRK2 (leucine rich repeat kinase 2): score 0.30; CTD; 3 papers

Disease: Autosomal Dominant Juvenile Parkinson Disease
UMLS: C0752097
